Organism: Xenopus tropicalis
Source: Gene Ontology annotations
Aspect: biological process
Evidence codes: IBA biological aspect of ancestor

Genes annotated directly (1):
- atp13a1 (ATPase type 13A1): involved in, IBA

GO term: extraction of mislocalized protein from ER membrane
The removal of a mislocalized protein from the endoplasmic reticulum (ER) membrane.
Identifier: GO:0140569
Parent terms: is a extraction of mislocalized protein from membrane
